neural plate regionalization
Danio rerio, Gene Ontology annotations

The pattern specification process that results in the subdivision of an axis or axes of the neural plate in space to define an area or volume in which specific patterns of cell differentiation will take place or in which cells interpret a specific environment.

Identifier: GO:0060897
Parent terms: is a regionalization; is a neural plate pattern specification
Child terms with annotated genes: neural plate anterior/posterior regionalization (9); eye field cell fate commitment involved in camera-type eye formation (2)
Aspect: biological process
Evidence codes: IEA electronic annotation; IMP mutant phenotype

Genes annotated directly (2):
- bmp7b (bone morphogenetic protein 7b): acts upstream of or within, IMP PMID:40607263
- wnt8a (wingless-type MMTV integration site family, member 8a): involved in, IEA

Further genes annotated to more specific terms (10):
- axin1 (axin 1)
- bptf (bromodomain PHD finger transcription factor)
- gsc (goosecoid)
- rax (retina and anterior neural fold homeobox)
- sbno1 (strawberry notch homolog 1 (Drosophila))
- sfpq (splicing factor proline/glutamine-rich)
- smad2 (SMAD family member 2)
- smarca1 (SNF2 related chromatin remodeling ATPase 1)
- tdgf1 (teratocarcinoma-derived growth factor 1)
- wnt11f2 (wnt 11, family member 2)
